# Myc (Myc proto-oncogene, bHLH transcription factor) (part 6 of 7)

Organism: Mus musculus
Source: UniBind robust binding sites
Method: ChIP-seq peaks with a well-placed motif match, within 1000 bases of a transcription start site; from most of the collection's experiments

Genes with a site, most supported first, continued:
ENSMUSG00000085654, Gm12593, Slc31a1, Fkbp15, Tnfsf8, Tlr4, Eps15, Gm12830, Rad54l, St3gal3, Foxo6, Mtf1, Ago1, Dlgap3, Tssk3, Fam229a, ENSMUSG00000073753, Tmem200b, Gm50475, Snora44, Il22ra1, Pla2g2e, ENSMUSG00000087943, ENSMUSG00000092909, Gm52956,
Padi2, Fblim1, Agmat, Vps13d, Zfp985, Gm16188, Gpr153, Hes3, Megf6, Tnfrsf14, Cdk14, Adam22, ENSMUSG00000089475, Prkag2os2, Kcnk3, Mir3473e, ENSMUSG00000106896, Gm15650, Sel1l3, 4932441J04Rik, Arap2, Tlr6, Gm42646, ENSMUSG00000106768, Rbm47,
Bend4, ENSMUSG00000097840, ENSMUSG00000106832, Chic2, Gm42803, Gm34648, Ugt2b1, Ugt2b35, Ccdc158, Sowahb, Gm11111, Nkx6-1, Hsd17b13, Hsd17b11, ENSMUSG00000106438, Cdc7, Cplx1, ENSMUSG00000072762, P2rx2, Wscd2, Ssh1, Dao, Acacb, Kctd10, Ube3b,
Trafd1, Gm42020, Gm49027, Gm43797, ENSMUSG00000086916, Gm28616, Mlxipl, Irs3, Zcwpw1, Zfand2a, Uncx, ENSMUSG00000090981, Tmem130, Gm8458, Rnf6, Lnx2, Urad, ENSMUSG00000087647, Katnal1, Fry, Gm52977, Hepacam2, Bet1, Gm20619, Slc23a4,
Gm26638, Dennd11, Ephb6, Krabd3, Gm16630, Gm6559, Gm24355, 9130019P16Rik, Nod1, Gm24230, Igkv11-125, Igkv8-21, ENSMUSG00000105646, Gm23346, 4930512J16Rik, Chst13, Gm44065, Camk1, Cand2, Gm15856, Usp18, Apobec1, Ptms, Ing4, Gm44597,
Gm17088, ENSMUSG00000107728, Apold1, Pde3a, Slco1a6, St8sia1, Etnk1, Etfrf1, Dnai7, Mir290a, Mir291a, Mir291b, Mir292, Mir292b, Mir290b, Hspbp1, Zim1, Bicra, Zfp180, Zfp112, Irgc, Cyp2s1, Gm46015, Zfp850, Ggn,
2200002D01Rik, Rbm42, Chst8, Slc7a9, Nudt19, Gm26247, ENSMUSG00000109111, Slc6a16, Slc6a21, Cyth2, Gm45444, Peg12, Trpm1, Gm45059, Gm44815, Kif7, Fes, Gm44967, ENSMUSG00000085080, Ctxnd1, Wnt11, P4ha3, Gm44545, Stim1, Smpd1,
Stk33, 1700095J03Rik, Gm24888, ENSMUSG00000105232, Coro1a, Doc2a, ENSMUSG00000099579, Gm44674, Eef1akmt2, Cfap46, Or13s1-ps1, Zfp941, Muc5b, Brsk2, Tspan32os, Kcnq1, Mrgprf, Xab2, Pet100, Cers4, ENSMUSG00000109582, Gm15353, F7, Tdrp, Nek5,
Plat, Ap3m2, ENSMUSG00000054822, Adgra2, Adrb3, Gm26978, Gm29243, Gm45576, Hmgb2, Gm24677, ENSMUSG00000110514, Cilp2, Sugp1, Mau2, ENSMUSG00000110473, Gm39197, Gm30329, Dcaf15, Zfp791, Ccdc102a, Adgrg1, Gins3, Ces2g, Zfp612, Fa2h,
Necab2, Atp2c2, Cpne7, ENSMUSG00000097637, Fam89a, Map10, Gm45805, Casp12, Barx2, Gm25630, Mcam, Ube4a, Tagln, Nxpe4, Nxpe1-ps, Gm25558, LOC118567730, ENSMUSG00000102882, Snap91, Minar1, Gm17944, Gm37805, ENSMUSG00000056418, Esyt3, Srprb,
ENSMUSG00000085168, Tmem108, Pcbp4, Gm28959, ENSMUSG00000102300, Sema3b, ENSMUSG00000102324, Mst1r, Mir6236, Dclk3, Gm36251, Gm7780, Rbms3, Gm17396, Vipr1, Lyzl4, Dynlt3, Gm14541, Rap2c, Eola1, Mamld1, Mtm1, Vbp1, Dmd, Pcyt1b,
Zmym3, Pin4, Gm19200, Slc16a2, Hmgn5, Btk, Arxes1, Pwwp3b, Nxt2, Ubqln2, Acot9, Map7d2, Ca5b, Piga, B3gat2, Gm37335, Snord89, Creg2, Gm26352, Tmeff2, Casp8, Gm29017, Gm973, 1700122D07Rik, Gm37531,
Platr12, Zdbf2, ENSMUSG00000087561, ENSMUSG00000092705, Vil1, ENSMUSG00000093155, Cdk5r2, Speg, Asic4, Krtap28-13, ENSMUSG00000104423, Mir8096, Gbx2, Ackr3, Klhl30, Mir6346, Gm29454, En1, ENSMUSG00000086706, Gm37954, Lemd1, Adora1, Shisa4, 2310009B15Rik, F13b,
ENSMUSG00000103238, Soat1, Gm37469, Gm37982, Ufc1, Cd84, Vangl2, Apcs, Gm26801, ENSMUSG00000102432, Hnrnpu, Mixl1, Gm37272, Plekhg1, Ccdc170, Hebp2, Arfgef3, Gm32926, H60b, Mir6905, Gm29571, Gm26564, Mical1, Pam16l, ENSMUSG00000111377,
Gm47738, Gm53043, Prf1, Neurog3, ENSMUSG00000088674, Egr2, Rtkn2, ENSMUSG00000112793, ENSMUSG00000085468, Aire, Fgf22, Gm17134, Gm15122, ENSMUSG00000085779, Celf5, Tle5, Gm37908, Hal, ENSMUSG00000112354, ENSMUSG00000112544, Gm36283, Gm48851, Gm32235, Sros1, Il23a,
Zc3h10, Suox, Gm11963, Polm, Gck, ENSMUSG00000073145, Ddc, 4933406G16Rik, Spred2, Gm12037, Ccdc85a, Pttg1, Zfp879, Sar1b, Ccdc69, Gm12249, Cfap144, Nlrp3, ENSMUSG00000081578, Tmem238l, ENSMUSG00000055134, Ntn1, Slc25a35, Mir195a, Mir497b,
Mir497, Gm21988, Rnasek, P2rx5, Cpd, Rab11fip4, Rab11fip4os2, Rad51d, Ppp1r9b, Gm11534, Hoxb9, Hoxb6, ENSMUSG00000047988, B230217C12Rik, Stac2, Hap1, Tmem106a, ENSMUSG00000065251, Mpp2, Asb16, Arhgap27os3, Wnt9b, Ace, Pecam1, Milr1,
Gm11715, Cep112, Abca6, Kif19a, Prcd, ENSMUSG00000054418, Gm11738, ENSMUSG00000088119, ENSMUSG00000085548, Card14, Hmga1b, Gm11773, Csnk1d, Mir7236, Efr3b, Rad51ap2, Cyria, Mycn, Gm25408, Slc26a4, Hdac9, Etv1, Gm18939, Prkd1, Gm24233,
Actr10, Gm7985, ENSMUSG00000073000, Rab15, Zfp410, Gm47484, Tshr, Cep128, Serpina1c, Gsc, ENSMUSG00000114826, Ak7, Slc25a47, ENSMUSG00000098709, Mir3071, Mir136, B830012L14Rik, Exoc3l4, Tnfaip2, Atp5mj, Mir3073a, Mir3073b, Gpr132, ENSMUSG00000080562, Gpr137b-ps,
Nkapl, Btn1a1, Btn2a2, H3c2, Agtr1a, Gm47348, Gfod1, ENSMUSG00000089211, Id4, ENSMUSG00000095214, Gm47071, Tifab, Idnk, Gm48295, ENSMUSG00000114452, Uqcrb, Ramacl, Rsl1, Slc9a3, ENSMUSG00000112964, Mctp1, Nr2f1, Acot12, 4833422C13Rik, Gm47216,
Gm48133, Lncenc1, Gm807, Rgs7bp, ENSMUSG00000093334, ENSMUSG00000085204, Mcidas, Acox2, ENSMUSG00000114586, Gm21738, Gng2, Nudt13, Dlg5, Zmiz1, Itih4, Sema3g, Gm48975, Gm49076, Arhgef40, Or5au1, Tox4, Rab2b, ENSMUSG00000105090, ENSMUSG00000096030, Rem2,
Efs, Mdp1, Ltb4r2, ENSMUSG00000102151, Clu, ENSMUSG00000114621, Ccar2, Piwil2, ENSMUSG00000077577, Gm49131, Rubcnl, Dnajc15, Gm9748, ENSMUSG00000115319, ENSMUSG00000092664, Gpc5, Pcca, Fbxl7, ENSMUSG00000115543, Kcns2, Gm8705, Gm26684, Klhl38, Anxa13, Gm36677,
Sla, Zfp41, Foxh1, C1qtnf6, Lgals2, Ankrd54, ENSMUSG00000088219, Tob2, Gm49476, ENSMUSG00000116157, Cyp2d38-ps, Cyp2d26, A4galt, Ribc2, Smc1b, Gtse1, Panx2, Mapk8ip2, Abcd2, ENSMUSG00000097643, Arid2, Endou, Slc48a1, Col2a1, Gm34152,
Galnt6, Scn8a, Cldn5, B3gnt5, Vwa5b2, ENSMUSG00000084511, Kng2, Bcl6, Gm37419, Plaat1, Smbd1, ENSMUSG00000116916, 1600019K03Rik, ENSMUSG00000116728, Gm49739, Tigit, Gm15638, Tmem45a, Gm15839, Dcbld2, ENSMUSG00000086827, Gm9584, Rbm11, ENSMUSG00000102344, ENSMUSG00000055972,
ENSMUSG00000083226, Cbr1, 6530411M01Rik, Gm24794, Slc22a1, Zfp945, Prss32, ENSMUSG00000085185, Ntn3, Syngr3, Hs3st6, Tmem204, Cacna1h, Gng13, Wdr24, Snrpc, Gm49803, Gm49874, Rab44, Gm50244, Gm49999, Notch3, H2-K2, Gm50336, H2-Eb2,
C4a, Aif1, Gm25128, ENSMUSG00000087443, Atat1, ENSMUSG00000092368, ENSMUSG00000092457, ENSMUSG00000106106, ENSMUSG00000118642, Tdrd6, Spats1, Gm16172, Ttbk1, ENSMUSG00000084288, Daam2, Sult1c2, Ptprm, Gm36201, Gm50034, Eif2ak2, Qpct, Gm6552, C430042M11Rik, Gm19696, Dsg2,
Rmp24, Syt4, Mzb1, Prob1, Slc4a9, Taf7, Gm23205, Gm15334, Ppic, Gm4221, Apcdd1, Gm50128, Rab27b, Cfap53, Myo5b, Katnal2, Hsbp1l1, Sall3, Gm27239, Gm50386, Mir6985, ENSMUSG00000118263, Rnaseh2c, Kcnk7, Tigd3,
Ppp2r5b, ENSMUSG00000052188, Cox8a, Plaat3, Ahnak, Mir6993, ENSMUSG00000118330, Gm336, Stx3, Foxb2, Rfk, Rorb, C330002G04Rik, Mir101b, Asah2, Lipn, Cyp26a1, ENSMUSG00000114796, Slit1, Sfrp5, Crtac1, Gm50334, Pax2, Psd, Shoc2,
Bbip1, Plekhs1, Tdrd1, Trub1, ENSMUSG00000043623, Fam204a, Gm37520, Gm37811, St8sia6, Mrc1, Etl4, Noxa1, Tmem141, Lhx3, Fam163b, ENSMUSG00000048316, Gpr107, D330023K18Rik, Plpp7, Lypd6b, Lypd6, Rnd3, Gm13663, Calcrl, Cstpp1,
Mapk8ip1, Iftap, D430041D05Rik, Wt1, Wt1os, Mpped2, Fibin, Plcb2, Spint1, Tyro3, Gm25703, Itpa, Lamr1-ps1, Gm14051, Snap25, Ism1, ENSMUSG00000085071, Bfsp1, Gm11687, ENSMUSG00000086509, Foxa2, Zfp442, Fam110a, Bpifb5, Pigu,
Mir695, Cep250, Rbm39, Gm14221, Hnf4a, Serinc3, 0610039K10Rik, Sdc4, ENSMUSG00000085274, Cebpb, Gm14235, ENSMUSG00000087648, Sall4, Cass4, Gm18917, Zfand1, Ralyl, ENSMUSG00000102215, Gm43671, Gm37136, Tnfsf10, Mecom, Gm15462, Usp13, Zfp267,
Fat4, Gm2447, Frem2, ENSMUSG00000105444, Gm43098, Med12l, Gm43570, Pdgfc, Lrrc71, Bcan, Tmem79, ENSMUSG00000074479, ENSMUSG00000105204, Tuft1, ENSMUSG00000085250, Hormad1, Mir7014, Otud7b, Fcgr1, Ankrd34a, Pdzk1, Cd160, Bcl9, Gm43121, Cd2,
ENSMUSG00000104835, Lrrc39, Palmd, 4930455H04Rik, Plppr4, Prss12, ENSMUSG00000105784, 6330410L21Rik, ENSMUSG00000077892, AI115009, Wls, Rbm12b1, Srsf12, Rigi, Tmod1, Stx17, Pgap4, Mexis, ENSMUSG00000073843, Mup20, Kif12, Lurap1l, Kank4, Gm24468, C8b,
Tmem61, Acot11, Lrp8os2, Slc1a7, ENSMUSG00000083957, Gpx7, Nrdc, Bend5, ENSMUSG00000086890, Snord38a, Hpca, 1700003M07Rik, Rab42, Zdhhc18, Padi4, Fam131c, Tmem82, Plekhm2, ENSMUSG00000081838, Gm22039, Gm13065, Gm13091, Cfap69, Reln, Cnpy1,
ENSMUSG00000085099, Abhd1, Zfp513, E130018O15Rik, Hmx1, Nsg1, Gm43020, Ppargc1a, 8030423F21Rik, 5033403H07Rik, Slc10a4, Ugt2a3, Gc, Gm43086, Ereg, Gm19610, Spp1, Gm42793, Zfp951, Gbp9, Gm43302, Gbp6, Slc49a3, Zfp1007, Gm42596,
Gm42778, Gltp, Gm43274, Gm37939, Tctn2, Fzd10os, Fzd10, Clip2, Lat2, Cldn3, Dtx2, Actl6b, ENSMUSG00000081228, Gm43557, ENSMUSG00000104895, D5Ertd605e, Gm43150, Gm8428, ENSMUSG00000098767, Garin1b, Irf5, Ube2h, 1700095J07Rik, Gimap8, Gpnmb,
C530044C16Rik, ENSMUSG00000085412, 5730596B20Rik, Igkv1-108, ENSMUSG00000106187, Igkv12-46, Igkv8-30, Smyd1, Gm15402, Ctnna2, Ino80b, Bola3, Spr, Gm28720, Gm43936, Nfu1, Gm44170, Klf15, ENSMUSG00000108574, Gm44107, Gm44169, Il5ra, Mtmr14, Cpne9, Tmem40,
Gm45083, Tmem121b, Tuba8, Rimklb, Ptpn6, Acrbp, 4930557K07Rik, Slco1b2, Gm30784, Gm7457, ENSMUSG00000063171, Mir935, Tmem86b, Cox6b2, Zfp583, Peg3, Usp29, ENSMUSG00000098657, Prkd2, Ccdc8, Nova2, Mir3100, Eml2, Mir330, ENSMUSG00000089636,
Cblc, Gm19345, Rpl7a-ps8, Zfp235, ENSMUSG00000108523, Prr19, Megf8, ENSMUSG00000108304, Pak4, Fxyd1, Gm12781, Gm35611, Tshz3, Zfp975, Gm2381, Zfp819, Klk8, Syt3, Gm18256, Myh14, Pnkp, Med25, Bcl2l12, Snord35b, Dkkl1,
0610005C13Rik, ENSMUSG00000109632, Rasip1, Htatip2, Cyfip1, Gm38393, Snrpn, Snurf, Chrna7, Apba2, Platr32, Ap3b2, Tm6sf1, Nox4, Tenm4, Snord15b, Chrna10, ENSMUSG00000085049, Copb1, Insc, Acsm5, Abca14, Pdzd9, ENSMUSG00000108935, Igsf6,
Prkcb, Lat, Tlcd3b, Mvp, Zfp646, Cox6a2, Hmx3, ENSMUSG00000108858, Gm15582, ENSMUSG00000050066, Jakmip3, Cttn, Gm14376, Zfp358, ENSMUSG00000087876, Tnfsf13b, ENSMUSG00000109291, ENSMUSG00000092656, Sox1, Gas6, Adam3, Got1l1, ENSMUSG00000109674, Cldn23, AI429214,
Pdgfrl, Gm30931, ENSMUSG00000109523, Slc5a5, Fcho1, ENSMUSG00000094594, Mylk3, ENSMUSG00000110479, Nol3, Tsnaxip1, Ranbp10, Mir3108, Marveld3, Gm45747, Cbfa2t3, Gm45893, Disc1, Map3k21, Slc35f3, Casp1, Snx19, ENSMUSG00000111109, Adamts15, Fli1, ENSMUSG00000111726,
A030010E16Rik, ENSMUSG00000111082, Gm48719, Scn4b, Bace1, Gm47528, Gm47828, 2010007H06Rik, Pou2af3, Crabp1, Arid3b, Lrrc49, ENSMUSG00000088743, Megf11, Rab11a, ENSMUSG00000095738, Gm17749, Dapk2, Aldh1a2, Gsta13, ENSMUSG00000087052, Gm36927, ENSMUSG00000094179, Gm10634, Mthfsl,
Xrn1, ENSMUSG00000097777, Rbp2, Copb2, ENSMUSG00000051074, Slc35g2, Bsn, Gm37247, Ccdc71, Gm38366, Mir425, Ccdc51, Tma7, Kif9, Klhl18, Setd2, Pth1r, Gm31410, Vill, Slc22a13b, Acaa1a, Xirp1, Snrk, Tcaim, ENSMUSG00000110834,
Tfe3, ENSMUSG00000086173, Arhgef6, Rbmx, Srpk3, L1cam, Stard8, Pdzd11, Kif4, Med12, Bex4, Esx1, Serpina7, Radx, Maged2, Iqsec2, Shroom2, ENSMUSG00000081222, Ddx3y, ENSMUSG00000048538, Xkr9, Msc, ENSMUSG00000054493, 4930444P10Rik, 1110002O04Rik,
Gm38049, Gm42417, Gm16151, Aff3, Rfx8, Slc9a2, Gm3940, Gtf3c3, ENSMUSG00000104310, ENSMUSG00000086009, Adam23, Erbb4, Mir1928, Slc11a1, Slc23a3, Gm29187, Gm47791, Slc16a14, ENSMUSG00000087538, Snord82, Ugt1a10, Ugt1a6b, Glrp1, 1700067G17Rik, Gm38277,
ENSMUSG00000100457, Htr5b, Gm28856, Il24, Mir135b, Etnk2, Gm26783, Lhx9, Gm25663, Hmcn1, Niban1, Rgs8, Lhx4, Qsox1, Axdnd1, Dnm3os, Fmo4, ENSMUSG00000092188, Fam78b, Gm16701, ENSMUSG00000088246, Lmx1a, Olfml2b, Fcrla, Fcgr2b,
Fcgr4, Klhdc9, ENSMUSG00000104351, Rgs7, Gm37306, Gm38169, Gm37516, Susd4, Mtarc1, Slc30a10, Gm2061, Gm37491, D1Pas1, Gm37912, Irf6, G0s2, Mir205hg, Samd5, Gm20655, Perp, Eya4, Moxd1, Ccn2, Gm47693, Gm47702,
Nkain2, Zup1, Gm26016, Popdc3, Gm15934, Sim1, Gm48053, Smpdl3a, Pcbd1, Gm26479, Gm25862, Lrrtm3, Arid5b, Slc16a9, Bcr, Adora2a, Gm48148, ENSMUSG00000055872, Slc5a4a, Ftcd, Gm48276, Tspear, Trpm2, Slc1a6, Madcam1,
ENSMUSG00000095615, Efna2, Ndufs7, Diras1, Gm16099, ENSMUSG00000090230, Smim24, S1pr4, 1500009L16Rik, Syn3, Gm16270, Gm16280, Ascl1, Cfap54, Mir1931, Ntrn4it1, ENSMUSG00000112289, Bbs10, ENSMUSG00000093404, ENSMUSG00000112796, ENSMUSG00000112539, Gm35865, ENSMUSG00000112417, Slc16a7, Gm47862,
Gm17201, Gm26347, Dgka, Tmem198b, Dnajc14, Sfi1, ENSMUSG00000088519, Gal3st1, Sec14l4, Cabp7, Ap1b1, Emid1, Gm11967, Camk2b, ENSMUSG00000077524, Nacad, Vstm2a, Plek, Cnrip1, Commd1, Commd1b, ENSMUSG00000086439, Fem1al, Gpr75, Kcnip1,
Slit3, Fbll1, Gabra1, C1qtnf2, Gm22284, Nipal4, Snord96a, Snord95, Cdk2ap1rt, Rasgef1c, ENSMUSG00000085564, Gm12200, Gm12661, Col23a1, H2bc27, Obscn, ENSMUSG00000085762, Dnah9, Gm12296, Shisa6, Myh13, Sat2, Zbtb4, Tnk1, Cldn7,
Clec10a, Vmo1, Gltpd2, 4930544D05Rik, Gm12320, Scimp, Derl2, Mis12, Ggt6, Trpv3, Gm28180, Rtn4rl1, ENSMUSG00000106179, Tlcd2, ENSMUSG00000109715, ENSMUSG00000080701, Slc6a4, ENSMUSG00000070354, Evi2a, Adap2, ENSMUSG00000109297, Ccl7, Acaca, Lhx1os, Chct1,
Mir142b, Dgkeos, Abcc3, Cacna1g, Gm11541, B4galnt2, Hoxb4, Tbx21, Gm11572, ENSMUSG00000098813, Krtap1-5, Gm11566, Hspb9, Gm11615, ENSMUSG00000064702, Meox1, ENSMUSG00000087339, ENSMUSG00000086283, ENSMUSG00000085733, Gm11716, Gm11656, Trim80, Caskin2, Itgb4, Exoc7,
Aanat, C1qtnf1, Gm11752, Rptoros, Gm11766, ENSMUSG00000093264, Mir6935, Sectm1b, Gm11792, Klhl29, Gm47391, ENSMUSG00000097627, Lratd1, Gm48398, 1700030C10Rik, Rsad2, Eipr1, Sntg2, Meox2, Gm17056, ENSMUSG00000114166, Nova1, Npas3, Mbip, Gm47869,
Rpl10l, ENSMUSG00000084463, Daam1, Rtn1, Cdc50b, Gm8075, Zfyve26, Gm5654, Gm47767, Galnt16, ENSMUSG00000097801, Gm47943, Pnma1, Gm32296, Batf, Gpr65, Gm53034, Asb2, Serpina6, Serpina11, Gm47650, Mir3069, ENSMUSG00000098618, 5033406O09Rik, Rd3l,
Jag2, Vipr2, Sp8, ENSMUSG00000088609, Ryr2, Gpr137b, Gm31711, Gm18131, Zkscan4, H1f4, H3c1, D130043K22Rik, Nrsn1, Gm11349, Hus1b, ENSMUSG00000100760, ENSMUSG00000114828, ENSMUSG00000114800, ENSMUSG00000114866, Gm48571, ENSMUSG00000114585, Gm10790, Gm34084, ENSMUSG00000113987, Gm47523,
A330048O09Rik, ENSMUSG00000091383, ENSMUSG00000106200, Msx2, Drd1, ENSMUSG00000089341, ENSMUSG00000080454, Unc5a, Hk3, Fam193b, Ntrk2, Gm46419, ENSMUSG00000080666, ENSMUSG00000113081, Gm5141, Gm49230, Zfp455, Zfp58, Mir9-2, Dmgdh, Bhmt2, ENSMUSG00000093106, Iqgap2, Sv2c, ENSMUSG00000100475,
Gm37425, Cd180, ENSMUSG00000091906, ENSMUSG00000114422, Setd9-ps, ENSMUSG00000086092, 4833420G17Rik, Mir3075, ENSMUSG00000098609, ENSMUSG00000077797, Gm24916, Gm49791, ENSMUSG00000089241, Cdhr1, Gm49124, Dlgap5, Slc35f4, Rnase11, Gm30214, ENSMUSG00000093452, Nynrin, Gm23593, ENSMUSG00000090881, Fam167a, Pnma2,
ENSMUSG00000114697, Ebf2, Htr2a, ENSMUSG00000115821, 4930449E01Rik, Dct, Cldn10, ENSMUSG00000085133, Gm22031, Prlr, ENSMUSG00000115355, Gm49300, Polr2k, Gm41300, ENSMUSG00000097679, Taf2, ENSMUSG00000047807, Lratd2, Lynx1, Ly6a, Naprt, Slc39a4, Vps28, Gm22107, Gm49694,
ENSMUSG00000106626, Snord83b, Mrtfa, 4930483J18Rik, ENSMUSG00000103520, Smim45, Cyp2d22, Parvb, Rtl6, Arhgap8, Gm20556, Wnt7b, AU022754, Mirlet7c-2, Ttll8, Mov10l1, Gm36480, Pdzrn4, 4833422M21Rik, Gm32885, ENSMUSG00000087397, Tuba1a, Gm49450, Tmbim6, Bin2,
Gm49499, Csad, Itgb7, ENSMUSG00000088286, Gm10830, ENSMUSG00000101356, D930007P13Rik, Gpr84, Pde1b, Smim22, ENSMUSG00000087168, Gm1600, Gm15868, P2rx6, Lrrc74b, ENSMUSG00000116922, Gm16863, ENSMUSG00000087979, Kng1, Snord2, Mir28a, ENSMUSG00000098103, Gm32679, ENSMUSG00000097621, Lrrc15,
Osbpl11, Stxbp5l, Nr1i2, Pla1a, Igsf11, Gm19522, Sidt1, Morc1, 4930453N24Rik, Cadm2, Ncam2, ENSMUSG00000065811, ENSMUSG00000096895, Sim2, Gm31641, Dynlt1c, Bicdl2, Flywch2, Wfikkn1, Pgap6, 9630028I04Rik, Gm10505, Pacsin1, Gm49801, ENSMUSG00000088022,
ENSMUSG00000117084, Mapk13, Cdkn1a, Rsph1, Gm50102, Cyp4f17, Zfp799, Gm50051, Marchf2, ENSMUSG00000092383, Gm20496, Notch4, Stk19-ps1, D17H6S53E, Gm20522, Ltb, Tnf, Lta, Gm52987, ENSMUSG00000092219, 2410017I17Rik, H2-T7, Crisp2, Pla2g7, Rcan2,
Gm41584, Treml2, Apobec2, Gm45330, Lrfn2, Plin5, Gm49932, Alk, ENSMUSG00000117442, ENSMUSG00000117611, Plekhh2, Slc3a1, ENSMUSG00000117361, Nrxn1, Gm18526, ENSMUSG00000099663, Aqp4, A830021F12Rik, Lims2, Nme5, ENSMUSG00000088059, Mir1949, Slc23a1, Pcdhgc4, Gm50122,
ENSMUSG00000085289, ENSMUSG00000117926, ENSMUSG00000088804, Cdo1, Gm41724, Zfp608, ENSMUSG00000086607, Slc27a6, Adamts19, Cd74, Csf1r, Htr4, Gm50115, Mapk4, Gm9925, Ska1, Slc14a1, Gm47273, Gm50292, Gm50413, Gstp3, Ctsf, Peli3, Fosl1, ENSMUSG00000098543,
Tm7sf2, Map4k2, ENSMUSG00000100141, Oosp1, Tmem252, Ch25h, Gm26902, Ifit2, Gm6937, Mir5114, Kcnip2, 2310034G01Rik, Gm50339, Pnliprp1, Gm28351, Bend7, Phyh, Ccdc3, ENSMUSG00000075534, Taf3, ENSMUSG00000103570, Gm37851, C1ql3, Msrb2, Acbd5,
Cysrt1, Fut7, Ntng2, 6530402F18Rik, Cercam, ENSMUSG00000039798, ENSMUSG00000084143, Snora65, ENSMUSG00000081421, Lhx6, Gm27197, Gm25081, Arhgap15, ENSMUSG00000098367, ENSMUSG00000099117, Rprm, Acvr1c, ENSMUSG00000086578, Csrnp3, Gm13632, Dlx1, Rapgef4, Hoxd8, Gm13670, Ift70b,
Gm13944, Neurod1, Agbl2, Rapsn, Slc1a2, Elf5, ENSMUSG00000098459, Gm14014, Platr8, Scg5, Gjd2, Gjd2os, Tmco5a, ENSMUSG00000086462, Phgr1, Vps39, Tmem87a, Ganc, ENSMUSG00000065083, Mfap1b, Coxfa4l3, Sqor, ENSMUSG00000086416, Fbln7, Ckap2l,
Gm14023, Mir6973b, Shld1, ENSMUSG00000085640, ENSMUSG00000074763, Sec23b, ENSMUSG00000001768, ENSMUSG00000092758, Zfp1004, Zfp1005, Xkr7, Cdk5rap1, ENSMUSG00000081002, Norad, ENSMUSG00000098750, Ppp1r16b, Rims4, Wfdc2, ENSMUSG00000083661, Atp9a, ENSMUSG00000080415, Tshz2, Bhlhe23, Ptk6, Slc2a4rg-ps,
Sox18, A930001A20Rik, Cp, Tnik, ENSMUSG00000085702, Gnb4, ENSMUSG00000098254, Gm42751, Mgarp, Commd2, Arhgef26, ENSMUSG00000103905, Gm17402, ENSMUSG00000102677, Gm35584, Gm20356, Platr10, Fgg, ENSMUSG00000102595, Gm37855, Sh2d2a, Mir1905, 1500004A13Rik, Entrep3, ENSMUSG00000086718,
Pbxip1, She, Sprr2e, ENSMUSG00000105708, Rorc, Mir8099-1, Tnfaip8l2, Vps45, Sv2a, ENSMUSG00000095260, ENSMUSG00000094812, Pias3, Fmo5, Gm42819, Phgdh, Zfp697, Hsd3b1, Gm43465, Ngf, Tspan2, Tspan2os, Rhoc, ENSMUSG00000105355, Cd53, Gm12524,
Gm43435, ENSMUSG00000105371, Vav3, ENSMUSG00000104902, Arhgap29, Gm43568, Ugt8a, Cfi, Casp6, Mcub, Col25a1, Mir1895, ENSMUSG00000097911, Adh1, Gm24457, 4930519L02Rik, Lpar3, Ctbs, ENSMUSG00000106023, Gm43527, ENSMUSG00000085295, ENSMUSG00000086052, Tox, Gm11827, Dpy19l4,
Necab1, Pou3f2, Epha7, Aptx, Fam219a, Dnai1, ENSMUSG00000085351, Fam221b, Tmem8b, ENSMUSG00000093185, Gm22055, Gm12411, Gm12410, Gabbr2, Cer1, Slc24a2, Wincr1, ENSMUSG00000087659, Fggy, ENSMUSG00000087332, Ube2uos, Leprot, Lepr, Plpp3, Trabd2b,
Pdzk1ip1, Slc6a9, 2610528J11Rik, ENSMUSG00000086153, Oxct2a, Maneal, 1700125G02Rik, Gm12939, Gjb5, Sync, ENSMUSG00000080597, ENSMUSG00000064949, Themis2, Kdf1, Mir700, Ifnlr1, Myom3, C1qc, Mir7018, Camk2n1, Rnf186, Gm13021, ENSMUSG00000095878, Tnfrsf8, Zfp981,
Zfp989, Zfp982, Gm13071, Trp73, Prdm16os, Hes5, Ankrd65, Samd11, ENSMUSG00000111895, Vmn2r129, Pclo, Magi2, 4921504A21Rik, Gsap, Gm43215, Gm42951, Rint1, ENSMUSG00000090671, Cib4, Dpysl5, ENSMUSG00000093885, Spon2, ENSMUSG00000103608, Jakmip1, Crmp1,
Otop1, Gm43183, Gm43648, Gm42461, ENSMUSG00000105020, Gm40304, Gm26725, Nsun7, Gm43343, Gnpda2, Zar1, Nipal1, Ociad2, ENSMUSG00000106735, Kdr, Mir5098, Adgrl3, Gm24524, Adamts3, Afm, Cxcl5, Cxcl3, Fam47e, Prkg2, ENSMUSG00000090146,
Hpse, ENSMUSG00000104684, Slc10a6, ENSMUSG00000105826, Barhl2, Rnf212, Zfp605, ENSMUSG00000085713, Tmem119, Usp30, 4930519G04Rik, ENSMUSG00000086054, Msi1, Gm43231, ENSMUSG00000081282, Wsb2, Tesc, Gm42545, Gm43785, Gm15749, Gm43571, Galnt17, Gm43483, Gm42992, Mir3965,
9030607J07Rik, Cldn4, Hspb1, Upk3b, ENSMUSG00000088188, ENSMUSG00000092402, ENSMUSG00000106058, ENSMUSG00000029720, Fbxo24, Lrch4, Sp110-ps2, Gm43708, Mmd2, Mir7039, Ptcd1, Cpsf4, ENSMUSG00000057157, ENSMUSG00000107037, Gm43598, Kl, Gm43921, Sgce, Pdk4, ENSMUSG00000098988, Cftr,
Gm22267, Gm37940, Prrt4, Kcp, ENSMUSG00000097137, Mest, Gm37728, Gm22321, Akr1b10, 1700065J11Rik, Ptn, Gm23010, Tmem178b, Gm26833, Gstk1, Arhgef5, Gm44731, Fam221a, Gm44402, Gm32479, ENSMUSG00000098536, ENSMUSG00000098749, ENSMUSG00000099068, Hoxa11, ENSMUSG00000098435,
ENSMUSG00000098717, Chn2, ENSMUSG00000108260, Snca, Hpgds, 2610300M13Rik, ENSMUSG00000047905, Igkv1-110, ENSMUSG00000076530, Igkv12-98, Igkv4-58, ENSMUSG00000092746, ENSMUSG00000104690, Igkc, Vamp5, Gm43900, Gm44152, Gm20426, Gm44117, Prickle2, Tafa4, Gpr27, Gm18422, Rpl36-ps12, ENSMUSG00000098674,
Il17rc, Zfand4, Gm44103, Rasgef1a, Bcl2l13, A2m, Gdf3, Clec4a3, Clec4a2, Plekhg6, Kcna6, Gm44190, Pzp2, ENSMUSG00000098359, Cd69, Mansc1, Gprc5a, ENSMUSG00000082691, Plbd1, Gucy2c, Gm44312, Gm31108, Bmal2, ENSMUSG00000107964, Tmtc1,
3300002P13Rik, Ttyh1, Isoc2b, Sult2a8, Zfp541, Npas1, Ceacam-ps1, Gm45167, Bcl3, Atp1a3, ENSMUSG00000108579, Gm44641, Gm20479, Gm44744, Paf1, Med29, Lrfn1, Zbtb32, Etv2, Haus5, Gm21982, ENSMUSG00000086184, ENSMUSG00000093153, Gm6871, Vmn2r-ps54,
Zfp936, ENSMUSG00000108322, Napsa, Izumo2, Ntf5, Bcat2, Kdelr1, Kcnj11, Abcc8, Kcnc1, Mrgprb11-ps, Gm45282, Gm37613, Fan1, Gm44794, Ttc23, Hapln3, Anpep, ENSMUSG00000091989, Ndufs6b, ENSMUSG00000093107, Mir1839, Sh3gl3, Gm45089, Cemip,
ENSMUSG00000109037, Slco2b1, Chrdl2, Gm45319, Art5, Or2ag12, Rbmxl2, Syt9, Gm44773, Adm, ENSMUSG00000109808, Anks4b, Gm15339, ENSMUSG00000108617, Kif22, Pycard, Gm45205, Btbd16, ENSMUSG00000050189, Gm16764, Nkx1-2, Ptpre, Nkx6-2, Urah, Eps8l2,
Gm16982, Gm44732, Cars1, ENSMUSG00000086828, Evi5l, Spaca7b, Mir9768, Gm45237, ENSMUSG00000110127, Zfp703, Gm45817, ENSMUSG00000110015, Gm38414, Zdhhc2, Gm31786, Hand2, Hand2os1, Aadat, ENSMUSG00000109579, Apela, Gm45886, Nat2, Lzts1, Iqcn, Pde4c,
Ccdc194, ENSMUSG00000088460, Pou4f2, Adgre5, 1700067K01Rik, Yju2b, Nod2, Mmp2, Ces1b, Ccl17, Cfap263, ENSMUSG00000110577, Rrad, Kctd19, Lrrc36, Agrp, Gm5914, Dpep2, Cdh3, ENSMUSG00000090039, Ddx19b, Hsd17b2, ENSMUSG00000110494, Klhl36, Cibar2,
Foxc2, Gm37609, A530010L16Rik, Dbndd1, Gm45866, Agt, Mir21c, Zfp1006, Gm20519, Angptl8, Plppr2, Gm27219, Or8d6, Or10d5b, ENSMUSG00000086360, Pou2f3, D630033O11Rik, Thy1, ENSMUSG00000097617, Nlrx1, Mir7085, Chrna3, Islr2, Stoml1, Loxl1,
ENSMUSG00000095956, Calml4, Gm24526, Ubap1l, Oaz2, M5C1000I18Rik, C2cd4b, Gm47233, Gm44503, Dnaaf4, Khdc3, Onecut1, Gm48677, ENSMUSG00000111580, ENSMUSG00000056031, Rasgrf1, Trf, Poc1a, Cish, Gm17040, Gnai2, Gm23856, Gm37230, Amt, Gm42432,
Prss42, Prss43, Als2cl, Tmie, Mir128-2, Gm48007, Gm4668, Gm26448, Gm39460, Gm47097, Cyp8b1, Mir8106, Gripap1, Gm10491, AA414768, Fundc1, Timp1, Syn1, Zfp182, Septin6, Snora69, Stk26, Snord61, Fgf13, ENSMUSG00000080555,
Prrg3, Pnck, Arx, Il2rg, ENSMUSG00000092463, ENSMUSG00000084142, Chic1, ENSMUSG00000099287, Nexmif, Armcx4, B230119M05Rik, Mir6383, Tceal5, Cldn2, Mageh1, 9530051G07Rik, Nbdy, Bclaf3, Sh3kbp1, ENSMUSG00000086695, Kdm5d, Xkr4, Rgs20, Npbwr1, Alkal1,
A830018L16Rik, Gm36947, Sbspon, Gm29649, Pkhd1, Gm20587, Rims1, Adgrb3, Gm38198, Spata31e2, Gm18799, Gm28415, Gm37146, Fer1l5, ENSMUSG00000087589, Gm18828, Gm37506, ENSMUSG00000086064, Lyg2, Lyg1, Mir6349, Npas2, ENSMUSG00000102985, Gm37347, Il1rl2,
Il18rap, ENSMUSG00000102676, ENSMUSG00000103106, Pou3f3, Lrtm3, ENSMUSG00000101567, Gm37393, 9330175M20Rik, Gm37863, Hecw2, 4930444A19Rik, Btf3-ps17, ENSMUSG00000087022, Aox1, Gm37737, Gm26813, Gm37977, Ica1l, Carf, ENSMUSG00000103822, ENSMUSG00000088973, 1700039I01Rik, ENSMUSG00000086836, Gm15669, Gm16076,
Gm4319, Ankar, Igfbp5, Wnt10a, Cryba2, ENSMUSG00000099204, Ptprn, Slc4a3, Rnf228, Scg2, Dock10, Gm29518, Gm16028, Gpr55, Gm45908, Pde6d, Ecel1, Inpp5d, Gm15373, Ugt1a6a, Dnajb3, Platr5, Gm38312, Gm28723, 9430060I03Rik,
Gpr35, ENSMUSG00000100955, Relch, Pign, Gm37566, ENSMUSG00000100247, Mir3473f, Serpinb5, Gm28189, Gm23497, Gm8321, Inhbb, Cfap221, Sctr, Gm37066, ENSMUSG00000101015, Gpr39, Lypd1, Gm23734, Acmsd, C4bp, Yod1, ENSMUSG00000099959, Ctse, ENSMUSG00000088779,
Gm37120, Blacat1, Lrrn2, Prelp, Gm26642, Elf3, Ascl5, ENSMUSG00000104366, ENSMUSG00000104360, Gm38266, Kcnt2, Gm37777, Nmnat2, Gm25588, Gm28286, Gm29441, Gm29282, Gm28693, Sec16b, Brinp2, Gm24988, Gm37729, Gm37634, Gm29500, Ntmt2,
Sell, F5, Gm16548, Gm37184, Gm18407, ENSMUSG00000103400, ENSMUSG00000102548, Lrrc52, Gm38381, Ddr2, Pcp4l1, Nr1i3, Tomm40l, Usp21, Mir7683, Gm37010, Gm37065, Gm36937, Mndal, Ifi203, Grem2, Gm17965, Zbtb18, ENSMUSG00000101746, Cdc42bpa
